Organism: Homo sapiens
Source: DISEASES (Jensen lab), knowledge channel; confidence from 1 to 5

Genes annotated directly (1):
- ENPP1 (ectonucleotide pyrophosphatase/phosphodiesterase 1): confidence 5, MedlinePlus | confidence 4, UniProtKB-KW

Genes annotated directly: confidence 4, UniProtKB-KW (65):
- MAGEL2 (MAGE family member L2)
- BBS2 (Bardet-Biedl syndrome 2)
- BBS9 (Bardet-Biedl syndrome 9)
- UCP3 (uncoupling protein 3)
- CCDC28B (coiled-coil domain containing 28B)
- CEP290 (centrosomal protein 290)
- AGRP (agouti related neuropeptide)
- IFT172 (intraflagellar transport 172)
- FTO (FTO alpha-ketoglutarate dependent dioxygenase)
- TTC8 (tetratricopeptide repeat domain 8)
- LZTFL1 (leucine zipper transcription factor like 1)
- IFT74 (intraflagellar transport 74)
- KIF7 (kinesin family member 7)
- BBS7 (Bardet-Biedl syndrome 7)
- BBS12 (Bardet-Biedl syndrome 12)
- BBS4 (Bardet-Biedl syndrome 4)
- SLC6A14 (solute carrier family 6 member 14)
- MC4R (melanocortin 4 receptor)
- WDPCP (WD repeat containing planar cell polarity effector)
- TUB (TUB bipartite transcription factor)
- PNPLA3 (patatin like domain 3, 1-acylglycerol-3-phosphate O-acyltransferase)
- MKKS (MKKS centrosomal shuttling protein)
- MKS1 (MKS transition zone complex subunit 1)
- CNR1 (cannabinoid receptor 1)
- HDAC8 (histone deacetylase 8)
- NR0B2 (nuclear receptor subfamily 0 group B member 2)
- EIF2S3 (eukaryotic translation initiation factor 2 subunit gamma)
- MRAP2 (melanocortin 2 receptor accessory protein 2)
- NTRK2 (neurotrophic receptor tyrosine kinase 2)
- BBS1 (Bardet-Biedl syndrome 1)
- ADRB3 (adrenoceptor beta 3)
- CEP19 (centrosomal protein 19)
- BBIP1 (BBSome interacting protein 1)
- UCP1 (uncoupling protein 1)
- TMEM67 (transmembrane protein 67)
- PPARG (peroxisome proliferator activated receptor gamma)
- LEP (leptin)
- BBS5 (Bardet-Biedl syndrome 5)
- ADCY3 (adenylate cyclase 3)
- BBS10 (Bardet-Biedl syndrome 10)
- KIDINS220 (kinase D interacting substrate 220)
- DYRK1B (dual specificity tyrosine phosphorylation regulated kinase 1B)
- SDCCAG8 (SHH signaling and ciliogenesis regulator SDCCAG8)
- ARL6 (ARF like GTPase 6)
- LEPR (leptin receptor)
- ASIP (agouti signaling protein)
- CFAP418 (cilia and flagella associated protein 418)
- CELA2A (chymotrypsin like elastase 2A)
- ALMS1 (ALMS1 centrosome and basal body associated protein)
- IFT27 (intraflagellar transport 27)
- RETN (resistin)
- ADIPOQ (adiponectin, C1Q and collagen domain containing)
- INPP5E (inositol polyphosphate-5-phosphatase E)
- TRIM32 (tripartite motif containing 32)
- TTC21B (tetratricopeptide repeat domain 21B)
- CARTPT (CART prepropeptide)
- AFF4 (ALF transcription elongation factor 4)
- PCSK1 (proprotein convertase subtilisin/kexin type 1)
- ENPP2 (ectonucleotide pyrophosphatase/phosphodiesterase 2)
- CPE (carboxypeptidase E)
- LIPE (lipase E, hormone sensitive type)
- GNAS (GNAS complex locus)
- POMC (proopiomelanocortin)
- LAS1L (LAS1 like ribosome biogenesis factor)
- VPS13B (vacuolar protein sorting 13 homolog B)

Genes annotated directly: confidence 5, MedlinePlus (8):
- CLCN5 (Cl-/H+ antiporter 5)
- CP (ceruloplasmin)
- DMP1 (dentin matrix acidic phosphoprotein 1)
- FGF23 (fibroblast growth factor 23)
- GALNT3 (polypeptide N-acetylgalactosaminyltransferase 3)
- KL (klotho)
- PHEX (phosphate regulating endopeptidase X-linked)
- SLC34A3 (solute carrier family 34 member 3)

Further genes annotated to more specific terms (43):
AANAT, ABCC6, ADAR, BCS1L, C19orf12, CASR, CBS, CYP27B1, CYP2R1, FTL, GNA11, HAMP, HFE, HJV, IFIH1, LBR, LSM11, MMADHC, MTHFR, MTR, MTRR, OCA2, PANK2, PGAP2, PIGO,
PIGV, PIK3R1, PLA2G6, RNASEH2A, RNASEH2B, RNASEH2C, SAMHD1, SLC19A2, SLC34A2, SLC40A1, SLC46A1, TCN2, TFR2, TREX1, TRPM6, TTPA, U7, WDR45

Term: acquired metabolic disease
A disease of metabolism that has material basis in enzyme deficiency or accumulation of enzymes or toxins which interfere with normal function due to an endocrine organ disease, organ malfunction, inadequate intake, dietary deficiency, or malabsorption.
Identifier: DOID:0060158
Parent terms: is a disease of metabolism
Child terms with annotated genes: mineral metabolism disease (40); metabolic acidosis (1); nutrition disease (80)
